Organism: Homo sapiens
Source: miEAA, miRTarBase mature

microRNAs (38):
hsa-miR-593-5p, hsa-miR-6736-3p, hsa-miR-6873-3p, hsa-miR-3183, hsa-miR-500b-3p, hsa-miR-6833-3p, hsa-miR-4768-5p, hsa-miR-1226-3p, hsa-miR-4469, hsa-miR-2276-5p, hsa-miR-6499-3p, hsa-miR-642a-5p, hsa-miR-5693, hsa-miR-6817-3p, hsa-miR-5698, hsa-miR-4667-3p, hsa-miR-26b-5p, hsa-miR-6809-3p, hsa-miR-891a-3p, hsa-miR-6769b-3p, hsa-miR-4753-3p, hsa-miR-7110-3p, hsa-miR-143-5p, hsa-miR-4446-5p, hsa-miR-130b-5p,
hsa-miR-335-5p, hsa-miR-423-3p, hsa-miR-1470, hsa-miR-504-3p, hsa-miR-6892-3p, hsa-miR-767-5p, hsa-miR-3135b, hsa-miR-4430, hsa-miR-122-5p, hsa-miR-5006-3p, hsa-miR-3652, hsa-miR-4723-3p, hsa-miR-4755-5p

microRNA set: QPRT
